MP_ABNORMAL_DNA_REPAIR
Mus musculus, MSigDB 2026.2.Mm, Mammalian Phenotype Ontology

any anomaly in the process of restoring DNA after damage or replication error

Exact source: MP:0008058

Members (134):
Zfp541, Aplf, Uimc1, Prdm9, Parp1, Mybl1, Lhx8, Trp53bp1, Zc3hc1, Nhej1, Ankrd31, Spast, Wdhd1, Nipbl, Zcwpw1, Cul4a, Pold3, Cep290, Babam2, Helb, Brme1, Parp2, Fam120b, Fancb, Prr19,
Vcpip1, Arhgap1, Hat1, Brca2, Tet1, H3f4, Figla, Fan1, Morc2b, Pml, Gadd45a, Ndrg3, Baz1b, Cdc14b, Xrcc4, Hdac8, Mcmdc2, Sod2, Pnp, Ip6k2, Mcc, Smug1, Msh3, Paxip1, Pms2,
Nthl1, Cpap, Xrcc5, Terc, 1700028K03Rik, Tdrkh, Hnrnpr, Vcp, Fen1, Ctc1, Sirt1, Tmprss12, Lig4, Mad2l2, Aptx, E2f1, Tex15, Irf1, Mdc1, Polb, Hnrnpa3, Ercc4, Brca1, Exo1, Spdya,
Stip1, Stag3, Ercc8, Gm38999, Pnkp, Tsnax, Rec114, Meiob, Polk, Kash5, Setx, Scai, Tdp1, Atad5, Brip1, Gt(ROSA)26Sor, Msh2, Meioc, Lmna, Hormad1, Ube2b, Syce1, Rif1, Fancf, Ogg1,
Neil3, Ung, Il33, Ercc1, Hsf2bp, Trip13, Spo11, Abraxas1, Mus81, Tdg, Mcm8, Runx1, Ggn, Chd2, Rec8, Rad21l, Atmin, Prkdc, Ercc2, Ten1, Poll, Spata22, Cep63, Terb2, Xpa,
Atm, Slx4, Clspn, Redic1, Dkc1, Cops5, Slx1b, Alkbh2, M1ap
